Organism: Homo sapiens
Source: miEAA, miRPathDB Reactome mature

microRNAs (1):
hsa-miR-615-3p

microRNA set: Inhibition of Host mRNA Processing and RNA Silencing
